TYK2 (tyrosine kinase 2)
Homo sapiens, KEA3, STRING library

Content: functional partners from STRING

Associated proteins (1474):
A1BG-AS1, ABCB1, ABI1, ABI2, ABI3, ABL1, ABL2, ABTB1, ACTB, ADA, ADAR, ADGRB1, AFAP1, AFF3, AGRN, AGTR1, AHR, AIM2, AIRE, AKT1, ALB, ALDH7A1, ALG1, ALG11, ALG1L1P,
ALG1L2, ALG2, ALK, AMH, ANGPT2, ANKHD1, ANKRD17, ANKRD30BL, ANKRD55, ANXA2, ANXA5, APAF1, APC, APC2, APCS, APEX1, APOBEC3G, APOE, APP, APPL1, ARF1, ARF3, ARF4, ARF5, ARF6,
ARFIP2, ARHGAP1, ARHGAP27, ARHGDIA, ARHGEF1, ARHGEF25, ARL1, ARL10, ARL11, ARL13B, ARL14, ARL15, ARL16, ARL17A, ARL17B, ARL3, ARL4A, ARL4C, ARL4D, ARL5A, ARL5B, ARL5C, ARL6, ARL8A, ARL8B,
ARL9, ARPC2, ARRDC1, ARRDC2, ASXL1, ASZ1, ATAD2B, ATF2, ATG16L1, ATG5, ATP13A1, ATP7A, ATR, ATXN2, ATXN2L, AXIN1, AXIN2, AZI2, B3GNT3, B3GNT6, BACE1, BACH2, BAIAP2, BANK1, BATF,
BBC3, BCAR1, BCKDK, BCL10, BCL2L1, BCL2L11, BCL3, BCL6, BDNF, BHLHE41, BIRC6, BLK, BLTP3A, BMP10, BMP15, BMP2, BMP3, BMP4, BMP5, BMP6, BMP7, BMP8A, BMP8B, BMX, BPTF,
BRAF, BRD4, BRK1, BSN, BST2, BTK, BTRC, BUB1B-PAK6, C1QBP, C4BPA, C8A, CA2, CALM1, CALM2, CALM3, CALN1, CALR, CAMK1, CAMP, CARD11, CARD14, CARD9, CARM1, CASK, CASKIN2,
CASP1, CASP3, CASP8, CASP9, CAV1, CBL, CBLB, CBLC, CCDC124, CCL11, CCL2, CCL20, CCL27, CCL3, CCL5, CCM2, CCNB1, CCND1, CCNY, CCR1, CCR2, CCR3, CCR5, CCR6, CCR7,
CCRL2, CD19, CD1D, CD2, CD226, CD247, CD27, CD274, CD276, CD28, CD34, CD3D, CD4, CD40, CD40LG, CD44, CD58, CD6, CD68, CD69, CD74, CD79A, CD80, CD81, CD83,
CD86, CDC34, CDC37, CDC42, CDC5L, CDH1, CDH17, CDH2, CDK2, CDK3, CDK4, CDKN2A, CDKN2B, CDKN3, CEACAM6, CEBPB, CEP170B, CERS1, CFL1, CFL2, CGAS, CHKA, CHKB, CIBAR2, CIITA,
CISH, CLCF1, CLEC16A, CLEC6A, CLEC7A, CLECL1, CLIC1, CLIC2, CLIC3, CLIC4, CLIC5, CLIC6, CLIP4, CLK2, CLK4, CLMN, CNTF, CNTFR, COL3A1, COL6A3, COPS5, CORO1A, CORT, CPLANE2, CREB1,
CREBBP, CRK, CRKL, CRLF1, CRLF2, CRP, CSF1, CSF1R, CSF2, CSF2RA, CSF2RB, CSF3, CSF3R, CSK, CSN2, CSNK2B, CTF1, CTLA4, CTNNB1, CTSH, CUL1, CUL2, CUL4A, CUL5, CXCL1,
CXCL10, CXCL11, CXCL2, CXCL5, CXCL8, CXCL9, CXCR2, CXCR3, CXCR4, CXCR5, CXXC1, CYBB, CYFIP1, CYFIP2, CYLD, CYP27B1, CYTIP, DAAM1, DAAM2, DAXX, DBI, DCST1, DDX41, DDX42, DECR1,
DEFA5, DEFA6, DEFB4A, DEFB4B, DENND1B, DERA, DERL1, DERL2, DERL3, DEXI, DGKH, DHX58, DICER1, DIRAS1, DIRAS2, DIRAS3, DLG5, DMC1, DNAJC27, DNAJC6, DOCK1, DOCK8, DOK1, DOK2, DOK3,
DOK4, DOK5, DOK6, DOK7, DPM1, DPYD, DSTN, DUSP1, DUSP12, DUSP2, DUSP22, DUSP3, DVL1, DVL2, DVL3, DYRK1A, DYRK1B, DYRK2, E4F1, EBI3, EDN1, EEF1G, EFNA1, EFNA2, EFNA3,
EFNA4, EFNA5, EFNB1, EFNB2, EFNB3, EGF, EGFLAM, EGFR, EIF2AK2, EIF2S1, EIF4E, EIF4G1, EIF4G2, EIF4G3, ELMO2, ELOB, ELOC, ELP2, EML3, ENO1, ENO2, ENO3, ENO4, ENTR1, EP300,
EPB41, EPO, EPOR, EPS8, ERAP1, ERAP2, ERAS, ERBB2, ERBB3, ERBB4, ERLEC1, ESR1, ETNK1, ETNK2, ETS1, ETV6, EVI5, EYS, EZH2, EZR, F10, FADD, FAM167A, FAM174C, FAS,
FASLG, FBXL19, FBXO3, FBXW11, FCGR2A, FCGR3A, FER, FES, FGF1, FGF2, FGFR1, FHDC1, FHL2, FKBP10, FKBP11, FKBP14, FKBP15, FKBP1A, FKBP1B, FKBP1C, FKBP2, FKBP3, FKBP4, FKBP5, FKBP6,
FKBP7, FKBP8, FKBP9, FLT3, FMN1, FMN2, FMNL1, FMR1, FN1, FOS, FOXO1, FOXO3, FOXP3, FRAT1, FRAT2, FRMPD2, FRS2, FRS3, FURIN, FUT2, FYN, G6PD, GAB1, GABBR1, GABBR2,
GABRR3, GAK, GAPDH, GAPVD1, GATA1, GATA2, GATA3, GBP1, GCM2, GDF1, GDF10, GDF11, GDF15, GDF2, GDF3, GDF5, GDF6, GDF7, GDF9, GEM, GHR, GLI3, GMIP, GNA12, GNAQ,
GOPC, GOSR1, GP5, GPN2, GPR135, GPR183, GPR35, GPR65, GPSM1, GPT, GRAP, GRAP2, GRAPL, GRB2, GRID2IP, GRIP1, GRIP2, GRK6, GULP1, GYS1, GYS2, GZMB, H3-7, HACE1, HAVCR2,
HCLS1, HECTD3, HELZ2, HERC5, HERC6, HGF, HGS, HLA-A, HLA-B, HLA-C, HLA-DRB1, HMGB1, HMOX2, HNF4A, HNRNPH1, HNRNPK, HRAS, HSP90AA1, HSP90AB1, HSP90B1, HSPA4, HSPB1, HSPBP1, HSPG2, HUNK,
ICAM1, ICAM3, ICOSLG, IDO1, IFI16, IFI27, IFI44L, IFI6, IFIH1, IFIT1, IFIT2, IFIT3, IFIT5, IFITM1, IFITM2, IFITM3, IFNA1, IFNA10, IFNA14, IFNA16, IFNA17, IFNA2, IFNA21, IFNA4, IFNA6,
IFNA7, IFNA8, IFNAR1, IFNAR2, IFNB1, IFNG, IFNGR1, IFNGR2, IFNK, IFNL1, IFNL2, IFNL3, IFNLR1, IFT122, IGBP1, IGDCC3, IGF1, IGF2, IGFALS, IGFBP7, IGHV3-11, IGHV3-15, IGHV3-43D, IGHV4-38-2, IGLL5,
IKBKE, IKBKG, IKZF1, IKZF3, IL10, IL10RA, IL10RB, IL11, IL11RA, IL12A, IL12B, IL12RB1, IL12RB2, IL13, IL13RA1, IL13RA2, IL15, IL15RA, IL16, IL17A, IL17B, IL17C, IL17D, IL17F, IL17RA,
IL17RC, IL17RE, IL17REL, IL18, IL18BP, IL18R1, IL18RAP, IL19, IL1A, IL1B, IL1R1, IL1R2, IL1RN, IL2, IL20RA, IL20RB, IL21R, IL22, IL22RA1, IL22RA2, IL23A, IL23R, IL24, IL25, IL26,
IL27, IL27RA, IL2RA, IL2RB, IL2RG, IL3, IL31, IL31RA, IL33, IL33R, IL36RN, IL3RA, IL4, IL4R, IL5, IL5RA, IL6, IL6R, IL6ST, IL7, IL7R, IL9, IL9R, ILK, ILKAP,
INF2, INHA, INHBA, INHBB, INHBC, INHBE, INPP5B, INPP5D, INPP5E, INPP5J, INPP5K, INPPL1, INS, INS-IGF2, IRAK1, IRF1, IRF2, IRF3, IRF4, IRF5, IRF6, IRF7, IRF8, IRF9, IRGM,
IRS1, IRS2, IRS4, ISG15, ISG20, ITGA2B, ITGAE, ITGAL, ITGAM, ITGAV, ITGAX, ITGB2, ITGB3, ITK, ITPKA, ITPKB, ITPKC, ITSN1, ITSN2, JAK1, JAK2, JAK3, JAKMIP1, JAKMIP2, JAKMIP3,
JUN, JUNB, KAT2A, KAT2B, KCNMA1, KDM6A, KDM6B, KDR, KHDRBS2, KHDRBS3, KIAA1614, KIDINS220, KIF11, KIF16B, KIF1B, KIF21B, KIF23, KIF3A, KIF3B, KIF3C, KIF5A, KIFC2, KIT, KITLG, KLF10,
KLF11, KLF4, KLK1, KLK4, KLRB1, KLRK1, KPNA1, KRAS, KRIT1, LCE3B, LCE3C, LCE3D, LCK, LCN2, LCP2, LDLR, LEFTY1, LEFTY2, LEP, LEPR, LGALS3BP, LIF, LIFR, LINC02693, LMO2,
LMO4, LNPEP, LNX1, LNX2, LONRF2, LRCH4, LRGUK, LRIT1, LRIT3, LRP8, LRRC46, LRRK2, LTK, LY75, LY9, LYN, LYST, MADCAM1, MAF, MAGI3, MALT1, MAN1B1, MAN2B1, MAP2K1, MAP2K2,
MAP2K4, MAP2K5, MAP2K7, MAP3K15, MAP3K3, MAP3K5, MAP3K6, MAP3K8, MAPK1, MAPK10, MAPK11, MAPK12, MAPK13, MAPK14, MAPK15, MAPK3, MAPK4, MAPK6, MAPK7, MAPK8, MAPK8IP3, MAPK9, MAPT, MAVS, MBP,
MCF2, MCL1, MCM7, MDM2, MED15, MEF2B, MELK, MET, MFSD1, MIB1, MIB2, MICA, MMP3, MMP9, MOB3A, MOG, MPDZ, MPL, MRAS, MRPL16, MSN, MSTN, MT3, MTOR, MUC1,
MUC12, MUC13, MUC17, MUC20, MUC3A, MUC4, MUC5AC, MUC5B, MX1, MX2, MXI1, MYC, MYD88, MYF6, MYL2, MYLK, MYO9B, MYSM1, NCAM1, NCF2, NCF4, NCK1, NCKAP1, NCOA3, NCOR2,
NCR1, NCR2, NCR3, NDUFA13, NELFCD, NF1, NF2, NFKB1, NFKB2, NFKBIA, NFKBIZ, NFX1, NGF, NHERF1, NHERF2, NHERF4, NIM1K, NKX2-3, NLGN3, NLRP3, NME8, NOD1, NOD2, NODAL, NOS1,
NOS2, NOS3, NOTCH1, NOTCH4, NPIPB8, NPL, NPM1, NR0B2, NR3C1, NR3C2, NRAS, NTF3, NTF4, NUMB, NUMBL, OAS1, OAS2, OAS3, OASL, OCA2, OCRL, OPRL1, OPRM1, ORMDL3, OS9,
OSM, OSMR, PAG1, PAK1, PAK2, PAK3, PAK4, PAK5, PAPLN, PARD3, PARD3B, PARD6A, PARD6B, PARD6G, PARP1, PASK, PATJ, PAX5, PCDH15, PCM1, PDCD1, PDE4A, PDGFRA, PDGFRB, PDLIM7,
PDP1, PDP2, PDPK1, PDZD11, PDZD2, PDZD7, PDZK1, PDZK1IP1, PF4, PGM3, PGR, PHLPP2, PHOX2B, PHRF1, PI3, PI4KA, PI4KB, PIAS1, PIAS2, PIAS3, PIAS4, PIDD1, PIGA, PIK3C2A, PIK3C2B,
PIK3C2G, PIK3C3, PIK3CA, PIK3CB, PIK3CD, PIK3CG, PIK3R1, PIK3R2, PIK3R3, PIM1, PIM2, PIM3, PIWIL2, PKLR, PKM, PKN1, PLA2G2A, PLA2G4A, PLAT, PLAU, PLAUR, PLCB1, PLCB2, PLCB3, PLCB4,
PLCD1, PLCD3, PLCD4, PLCE1, PLCG1, PLCG2, PLCH1, PLCH2, PLCL1, PLCL2, PLCZ1, PLEC, PLEK, PLG, PLSCR1, PMAIP1, PML, PMS2, PNPLA6, PNPLA7, POU6F2, PP2D1, PPARG, PPBP, PPEF1,
PPEF2, PPM1A, PPM1B, PPM1D, PPM1E, PPM1F, PPM1G, PPM1K, PPM1L, PPM1N, PPP1CA, PPP1CB, PPP1CC, PPP1R12A, PPP1R12C, PPP2CA, PPP2CB, PPP2R5A, PPP2R5B, PPP2R5C, PPP2R5D, PPP2R5E, PPP3CA, PPP3CB, PPP3CC,
PPP4C, PPP5C, PPP5D1P, PPP6C, PPTC7, PRDM1, PRDM5, PRF1, PRKAA1, PRKAA2, PRKACA, PRKCA, PRKCD, PRKDC, PRL, PRLR, PRMT1, PRMT5, PRMT8, PRP4K, PRR14, PSMB8, PSMB9, PTAFR, PTCH1,
PTEN, PTGER4, PTGS2, PTK2, PTK2B, PTPA, PTPN1, PTPN11, PTPN12, PTPN13, PTPN14, PTPN18, PTPN2, PTPN20, PTPN21, PTPN22, PTPN23, PTPN3, PTPN4, PTPN5, PTPN6, PTPN7, PTPN9, PTPRA, PTPRB,
PTPRC, PTPRD, PTPRE, PTPRF, PTPRG, PTPRH, PTPRJ, PTPRK, PTPRM, PTPRN, PTPRN2, PTPRO, PTPRQ, PTPRR, PTPRS, PTPRT, PTPRU, PTPRZ1, PTS, PXK, PXN, RAB11A, RAB11B, RAB12, RAB14,
RAB25, RAB2A, RAB2B, RAB39A, RAB39B, RAB42, RAB4A, RAB4B, RAB5A, RABGEF1, RABL2A, RABL2B, RAC1, RAC2, RAC3, RACGAP1, RACK1, RAD51, RAD51B, RAD51C, RAD51D, RAG1, RALA, RALB, RAP1A,
RAP1B, RAP2A, RAP2B, RAP2C, RAPGEF1, RASD1, RASD2, RASGRF2, RASGRP1, RASGRP3, RASL10A, RASL10B, RASL11A, RASL11B, RASL12, RBCK1, RBPJ, RCC1L, RCN2, RDX, REG1A, REL, RELA, RELB, REM1,
REM2, RERG, RERGL, RESP18, RGS1, RGS10, RGS11, RGS12, RGS13, RGS14, RGS16, RGS17, RGS18, RGS19, RGS2, RGS20, RGS21, RGS3, RGS4, RGS5, RGS6, RGS7, RGS8, RGS9, RHBDL3,
RHEB, RHEBL1, RHO, RHOA, RHOB, RHOBTB1, RHOBTB2, RHOBTB3, RHOC, RHOD, RHOF, RHOG, RHOH, RHOJ, RHOQ, RHOT1, RHOT2, RHOU, RHOV, RIGI, RIT1, RIT2, RNASEL, RND1, RND2,
RND3, RNF114, RNF215, RNF7, RORC, RPL10, RPL10L, RPS6, RPS6KA1, RPS6KB1, RPS6KB2, RPTOR, RRAD, RRAS, RRAS2, RSAD2, RUNX3, RUVBL1, SAA1, SAMD5, SAMSN1, SASH1, SASH3, SAXO6, SBNO2,
SCRIB, SEC31A, SEC61B, SELL, SEMA3A, SERPINA1, SERPINE1, SETD2, SFN, SGK3, SH2B1, SH2B2, SH2B3, SH2D1A, SH2D1B, SH2D3A, SHANK1, SHANK2, SHC1, SHC2, SHC3, SHC4, SHCBP1, SIAH2, SIL1,
SIN3A, SIRT1, SIVA1, SKP1, SLAMF1, SLC11A1, SLC11A2, SLC12A9, SLC15A4, SLC25A16, SLC25A19, SLC2A1, SLC2A7, SLC5A5, SLC67A1, SLC9A4, SMAD2, SMAD3, SMAD4, SMAD7, SMURF1, SNAI1, SNRPA, SNRPA1, SNRPD3,
SOCS1, SOCS2, SOCS3, SOCS4, SOCS5, SOCS6, SOCS7, SOD1, SOS1, SP1, SP100, SP110, SP140, SP140L, SPG7, SPHK2, SPI1, SPN, SPP1, SRC, SSBP2, SSH3, STAM, STAM2, STARD13,
STAT1, STAT2, STAT3, STAT4, STAT5A, STAT5B, STAT6, STING1, STK11, STK40, SULT2B1, SYK, SYNJ1, SYNJ2, SYNJ2BP, TAB1, TAF6L, TAF7, TAF7L, TAGAP, TAMALIN, TANK, TAPBP, TBCE, TBK1,
TBKBP1, TBX21, TCIRG1, TEK, TET2, TFRC, TGFB1, TGFB2, TGFB3, THBS4, THPO, TICAM1, TIRAP, TLR1, TLR10, TLR2, TLR3, TLR4, TLR5, TLR6, TLR7, TLR8, TLR9, TMEM39A, TNF,
TNFAIP3, TNFRSF13B, TNFRSF13C, TNFRSF1A, TNFRSF1B, TNFRSF25, TNFSF10, TNFSF11, TNFSF13, TNFSF13B, TNFSF15, TNFSF4, TNIP1, TNK1, TNK2, TNS1, TP53, TP53RK, TRADD, TRAF1, TRAF3, TRAF3IP2, TRAF4, TRAF6, TRAF7,
TRAP1, TRAT1, TRIB1, TRIB2, TRIB3, TRIM21, TRIM22, TRIM23, TRIM25, TRIM28, TRIM33, TRIM6, TSC2, TSLP, TSSK1B, TSSK2, TSSK3, TSSK4, TSSK6, UAP1, UAP1L1, UBA7, UBAP2, UBASH3A, UBE2A,
UBE2B, UBE2C, UBE2D1, UBE2D2, UBE2D3, UBE2D4, UBE2E1, UBE2E2, UBE2E3, UBE2G1, UBE2I, UBE2J1, UBE2K, UBE2L3, UBE2L6, UBE2N, UBE2O, UBE2R2, UBE2S, UBE2T, UBE2U, UBE2W, UBE2Z, UBR4, UGP2,
UNC93B1, USH1C, USP15, USP18, USP32, USP6NL, VAPA, VAPB, VAV1, VAV2, VAV3, VCAM1, VEGFA, VPREB1, VPS35, VRK3, WAS, WASF1, WASF2, WASL, WDFY2, WDFY4, WDR20, WDR64, WDTC1,
WHRN, XIAP, XPA, XRCC3, XRCC5, YDJC, YJU2B, YWHAB, YWHAE, YWHAG, YWHAH, YWHAQ, YWHAZ, ZAP70, ZBP1, ZBTB48, ZFYVE1, ZFYVE19, ZGLP1, ZMIZ1, ZNF333, ZNF618, ZNF622, ZNF816
